Organism: Homo sapiens
Source: Harmonizome dataset COSMIC Cell Line Gene CNV Profiles
Set type: cell line
Association: gene-cell line associations by copy number variation of gene across cell lines
Measurement: copy number variation by microarray

High copy number (37):
FER SPACA7 EFNA5 TEX29 PRECSIT ANKRD10 ARHGEF7 SOX1 ING1 NAXD CARS2 RAB20 MRPS22 MRAS COL4A2-AS1 ESYT3 MYO16 MYO16-AS1 GPC5-AS1 IRS2 LINC00410 MACF1 BMP8A LINC00379 MIR19B1
MIR17HG GPC5 TAS2R1 SNORD123 SEMA5A LINC00353 COL4A2 COL4A1 LINC00559 MIR622 GPC6 LOC285692

Low copy number (2):
LRCH2, ADAM6

Gene list: NAMALWA
